Gene set: GFOD1
Species: Homo sapiens
Database: Enrichr library BioPlex 2017
Set type: proteins that physically interact with the named protein or belong to its complex
Resource: http://bioplex.hms.harvard.edu/

Genes (19):
AGBL5, ERC1, PLEC, NKIRAS2, RALGAPB, ESPL1, BCAT1, SBF1, RALGAPA1, PER1, CARD10, GFOD2, PI4K2B, PIP5K1A, FBXO9, TSR3, PUSL1, RALGAPA2, BRIP1
